# mmu-miR-122-5p (part 2 of 2)

Organism: Mus musculus
Source: DIANA-TarBase v9

Targets supported by RNA-Seq, RPF-Seq, continued:
Tmem147, Chst13, Pllp, Mki67, Amacr, Lpcat3, Gnpda1, Lama4, Zdhhc13, Fbln5, Kif22, Nelfa, Atp5if1, Gprasp1, Stxbp4, Adgrl4, Pdilt, Pls1, Epha3, Adamtsl1, Msln, Afap1l1, Noazfp, Gab2, Cbx2,
Mast4, Prrg4, Wdr76, Pim1, Clca3a1, Skida1, Zfp160, Ercc3, Sh2d3c, Atp13a3, Rnasel, Col6a2, Zfp846, Mylip, Islr, Clock, Ren1, Parp8, Cotl1, Sec23b, Tgfbi, Cyp2a22, Zfp729a, Tox3, Ift57,
Srd5a1, Mau2, Zfp605, Zfp943, Pwp2, Bace1, Arfip2, Cep78, Kdr, Zfp9, Fscn1, Adamtsl4, Cd68, Nat8f2, Gulo, Gpc3, Fbxo8, Nsun6, Rab3gap2, Zyg11a, Idh3g, Leprot, Pnrc2, Lilra5, Stx6,
Cenpq, Mrc1, Fcgbp, Cyp2c54, Arhgef25, Bak1, Zbtb44, Heyl, Slc22a30, Kcnq1, Cyb561a3, Col5a3, Dnah1, Sh3pxd2b, Cadm3, Hecw2, Cdk14, Nhsl2, Gtf2ird1, Unc5b, Pign, Ficd, Zhx1, Maml3, Cyria,
Hcls1, Tgfb3, Xpr1, Dock11, Chst15, Ctnnb1, Col4a3, Pxdn, Slc29a3, Or5m3b, Alox5ap, Myo5a, Hip1r, Ezr, Pebp1, Med13, Bora, Fam120c, Cyp2c55, Il10rb, Entpd2, Sox7, Vbp1, Bod1, Agps,
Foxf1, Vim, Clip3, Cc2d1a, Tspan7, Slc39a2, St6galnac2, Sparcl1, Dync1li2, Serpina12, Carmil1, Serpina3g, Rnf34, 2310022A10Rik, Cd207, Tmem165, Casz1, Phyh, Sarm1, Phospho1, Klhl11, Cnot1, H2-T24, Syde1, Myo7a,
Prkar2b, Magt1, Fn3krp, Clip2, Nudt18, Itga5, C2cd3, Rev3l, Slc12a6, H2-T13, Fam171a2, Slc30a4, Sox4, Rgs10, Mmp2, Dyrk1b, Stab2, Cyp3a11, Nrxn1, Cyp7b1, Eps8, Tm4sf4, Wdr47, 1810055G02Rik, Abhd5,
Acer2, Myo7b, Irf6, 2310022B05Rik, Tnks, Ripply1, Nid1, Adamtsl2, Slc13a3, Fos, Mnt, Itga4, Suco, Abcc5, Hmgcs1, Tprn, Cyp8b1, Gatad2b, Actc1, Arl8a, Lect2, Igfbp7, Ecm2, Sparc, Serpina3k,
C1qc, Fgf12, Inhbc, Slc5a3, Bhmt, Ppic, Muc1, Gpr162, Mmp15, Odr4, Lnx2, Olfml3, Prkar2a, Lum, Vps54, Scarb2, Poglut1, Hykk, Sh3bp4, Oasl2, Pctp, Hus1, Pycard, Ehf, Plxna1,
Fbf1, Otud4, Jag1, Ednrb, Psmb9, Gatm, Lpcat2, Ckb, Vps9d1, Arl2, Dph2, Col6a5, Hjv, Tmem168, Ston2, Cd300lg, Prdm4, Cdc25b, Igsf10, Zfp472, Col6a6, Gdf10, Akap10, Trpt1, Zfp712,
Mbd4, Cib3, St8sia4, Cyp2d12, Zfp282, Cep192, Ccdc28a, Slc44a4, Rgl2, Pla2g4a, Trim24, Abhd17b, Slc9a9, Uprt, Ttc41, Vps4a, Siral2, Pnldc1, Lgals1, Crot, Tmem231, Bex3, Npr2, Slfn5, Colec11,
Mup5, Lyrm2, Zdhhc17, Tecpr1, Pcdhb14, Fbxo25, Trim44, Phkb, Rdh9, Dio1, Fbxo46, Plbd1, Ank3, Aldh1a7, Fancm, Treh, Rnf13, Trappc8, Fabp7, Tmem237, Tmem167b, Thg1l, Des, Fmo1, Rdh11,
Cyp2a5, Hand2, Bace2, Zfp120, Tbc1d9, Ltbp4, Paqr9, Tgfb2, Zfp111, Wee1, Tab2, Hyal2, Tnks2, Cd63, Pcdh12, Cygb, Zfp994, Copg1, Lamtor1, Dars2, Mustn1, Cd300ld, Tmem87a, Tm6sf1, Elmo1,
Slco1b2, Fbxw11, Slc25a17, Whr1, Dcaf15, Junb, Dhx29, Ddit3, Mgp, Lhpp, Mtmr12, Slc43a3, Itgae, Lars2, Snx29, Cyp7a1, Selp, Gnaq, Vcpkmt, Mis18bp1, Lpl, B3glct, Rras2, Itm2c, Adamts5,
Htra1, Hspa12b, Ppp1r14a, Prdm6, Adss2, Jchain, Agpat4, Exd1, Clec1a, Mrc2, Prox1, Hao2, Rfk, Coxfa4l2, Dcbld2, P2ry13, Mms22l, Pkd2, Rftn1, Isg20, Atrnl1, Plxnc1, Synj2, Ms4a4d, Ppp4r1,
Hsd17b2, Ear2, Vcam1, Nckap1, Dock2, Polr1a, Cep120, Chrna2, Cenpf, Plekhh2, Gda, Btk, Zfp687, Nfkb1, Il15, Skic3, Plcg2, Filip1, Zfp251, Cep170, Tgfa, Sucnr1, Cyp4a12a, Wars2, Tnfaip8l3,
Scn7a, Tnfaip3, Ide, Ctdspl, Niban1, Prkaa1, Phf13, Fam219a, Aoah, Napepld, Fgd3, Tonsl, Eeig1, Zfp873, Saa1, Ptprb, Smo, Incenp, Sec22a, Nrxn3, Idh3a, Phaf1, Tlr9, Nfe2l1, Mtmr2,
Sesn3, Vps13b, Vamp3, Grb10, Ccnb2, Pdzd2, Adat2, Trp53inp2, Zfp87, Tmem47, Arrb1, Zyx, Galnt10, Slc10a3, Col1a1, Sema3f, Zfp449, Cenpt, Emilin2, Ptpn4, Etnk1, Ces1g, Smtn, Cmtm3, Cyp2b13,
Dyrk3, Haus6, Mup4, Vps37a, Pdpr, 2010003K11Rik, Osmr, Zng1, Psmc3ip, Cyp2g1, Fzd2, Zfp362, Slc16a12, Mtmr3, Oat, Abcg3, Tra2b, Plscr4, Pcp4l1, Ces2c, Nxn, Trpm4, Tuft1, Alpl, Piezo1,
Aqp1, Gimap8, Stard3nl, Vil1, Hells, Ahr, Itpkb, She, Mcam, Ier5l, Col6a1, Bin2, Invs, Stt3b, Vps41, Sorl1, Fitm1, Sowahb, Mrnip, Bmp2k, Ccdc158, Slx4, Tcaf2, Sult2a7, Ca8,
Asic5, Snx18, Prickle1, Ggt5, Gspt2, Alpk1, Myh11, Gimap1, Igfbp3, Rnf157, Nfatc3, Mcm5, Prune1, Sema4c, Ccr5, Bgn, Fat4, Fermt1, Scara3, Chmp4c, Tbc1d19, Dennd5a, Slc17a3, Keg1, F8,
Dock8, Rsl1, Tagln2, Plxna4, Atxn10, Cyp51, Pamr1, Zup1, Zfp317, Abcc9, Osgin1, Bcorl1, Matn2, Zfp697, Klhl23, Fam151b, Rnase6, Anxa5, Dcph1, Samd9l, Paip2, Plaa, Arhgap9, Npdc1, Malt1,
Ccng2, Ing4, Lyset, Sox18, Fbln2, Ift38, Chsy1, Gpd1, Mettl4, Fstl1, Nbeal1, Adgre4, Tln2, Crim1, Fbxo10, Ifngr1, Senp2, Msn, Phlda1, Pcdh17, Clic1, Lbh, Npr1, Scfd1, Wdr19,
Zfp867, Cbl, Man2a1, Ltbp1, Robo1, Glis2, Zfp952, Serpina3c, C4bp, Mfsd11, Cdc42bpa, Plcxd2, Svep1, Lama3, Itgb2, Rbl1, Tlr13, Hace1, Kpna6, Pstpip1, Zfp868, Ncapg2, Tpk1, Zfp418, Fam124a,
Ngf, Raver1, Pik3r3, Ndrg1, Arhgap31, Tap1, Cd14, Smad3, Adgrl1, Arid5b, Ghdc, Zfp324, Ca1, Sppl2b, Drosha, Inpp5d, Snx1, Cpxm1, Rce1, Cpe, Zfp780b, Dclre1c, Flt4, Rec8, Nucb2,
Ubash3b, P2ry4, Lemd3, Nid2, Smarca1, Tmem43, Pip4k2a, Cplane1, Lats1, Abr, Ascc1, Myadm, Hhip, Zfp35, Hexim2, Zfp809, Ramp2, Cep295, Trib2, Ca11, Gtse1, Fzd5, Cdh5, Slc35e2, Acsl4,
Zc2hc1c, Vipas39, Astn2, Anxa3, Adgre1, Pheta1, Susd4, Sacs, Klhdc4, Ctnna1, Usp14, Iqgap1, Degs1l, Kctd3, Cd53, Adgrv1, Gstm2, Bok, Frzb, Micu2, Aldh1a1, Ednra, Igfbp5, Ykt6, Tmc4,
Prelp, Tmed3, L3mbtl3, Wdr73, Sack1f, Lingo1, Trim14, Zfpm2, Pnpla6, Zfp62, Spon1, Scamp5, Ppfia4, H1f10, Tmem132a, Appbp2, Atp6v1b2, Sbno2, Spg21, Nek2, Exoc6b, Washc3, Orc4, Mup20, Ace2,
Anxa2, Pcolce, Fcer1g, Pde3a, Ctnnd2, Hsd3b7, Efnb1, Arhgap44, Alg12, Cyp4f14, Rasa2, Fmod, Gm4841, Col12a1, Antxr2, Pdgfc, Tmem200b, Marcksl1, Id3, Ankrd50, Spns2

Targets supported by RNA-Seq, RPF-Seq, Western Blot, qPCR (2):
- E2f1 (E2F transcription factor 1)
- Myc (Myc proto-oncogene, bHLH transcription factor)

Targets supported by RNA-Seq, RPF-Seq, qPCR (3):
Smarcd1, Ccnd1, Rell1

Targets supported by RNA-Seq, qPCR (1):
Bmpr1a

Targets supported by RPF-Seq (2038):
1110038F14Rik, 1700088E04Rik, 1810062G17Rik, 2200002D01Rik, 2210016L21Rik, 2310011J03Rik, 2310033P09Rik, 2410002F23Rik, 2510009E07Rik, 2900026A02Rik, 4930544G11Rik, 4930579F01Rik, 4931414P19Rik, 5730480H06Rik, 9030624G23Rik, 9130401M01Rik, A1bg, A430033K04Rik, AA986860, Aaas, Aak1, Aatk, Abca9, Abcb1b, Abcb9,
Abcc6, Abcd1, Abcg1, Abcg2, Abhd16a, Abhd8, Abraxas2, Abtb3, Acad10, Acap1, Acap3, Acbd3, Ache, Ackr1, Ackr3, Ackr5, Acmsd, Aco2, Acot1, Acot10, Acot4, Acp3, Acsbg1, Acsl1, Acsm2,
Acvr2a, Acvrl1, Acy3, Adam15, Adam19, Adamts12, Adamtsl5, Adar, Adat1, Adcy5, Add2, Adgrb3, Adgrf5, Adgrg6, Adhfe1, Adipor1, Adissp, Ado, Adora1, Adprh, Adprs, Adrb1, Adrb2, Aebp1, Afap1,
Afap1l2, Afg2a, Agap1, Agap2, Agmo, Ago4, Ahctf1, AI429214, AI467606, Aif1, Aif1l, Ak8, Akap17b, Akna, Akr1a1, Akr1b1, Aldh18a1, Aldh1l2, Aldh3b3, Alg3, Alkbh1, Alkbh5, Alkbh6, Alox12, Alox5,
Alpk2, Ammecr1, Anapc10, Anapc16, Angpt2, Angpt4, Angptl2, Angptl7, Ankib1, Ankrd12, Ankrd13d, Ankrd23, Ankrd29, Ankrd40, Ankrd9, Anks3, Ano10, Ano8, Anp32e, Ap1ar, Ap1g1, Ap1s3, Ap2m1, Ap3m1, Ap3s2,
Ap4e1, Ap4s1, Apba3, Apbb1ip, Apcdd1, Aph1a, Api5, Aplp1, Apoa2, Apobr, Aqp7, Arap3, Arf3, Arf4, Arfgap3, Arhgap27, Arhgap28, Arhgap45, Arhgef18, Arhgef37, Arhgef39, Arhgef40, Arid3a, Arih1, Arl1,
Arl10, Arl14ep, Arl3, Arl5c, Arl6, Arl6ip5, Armc5, Armc7, Armc9, Armcx5, Armh3, Art4, Asah2, Asb6, Asf1a, Asns, Atad2b, Atf6b, Atg13, Atg16l2, Atl1, Atp11a, Atp1a2, Atp1a3, Atp1b2,
Atp4a, Atp6v0e2, Atpaf1, Atxn1l, AW146154, Awat2, Axin1, B3gnt3, B4galt2, B4galt6, Bahcc1, Bahd1, Baiap2l2, Bank1, Batf2, Batf3, Baz1b, Bbof1, Bbs4, Bbs5, BC004004, BC005537, BC035044, Bcl2, Bcl2a1b,
Bcl2l14, Bcl6b, Bclaf3, Bcr, Bend4, Bend6, Bfar, Bicd1, Bicdl1, Birc3, Bkgd, Bltp3a, Bmp10, Bmp6, Bpgm, Brcc3, Brd1, Brf2, Brms1l, Btaf1, C1qa, C1qb, C1qtnf7, C330018D20Rik, C5ar2,
Ca13, Ca2, Ca7, Ca9, Caap1, Cab39l, Cabp4, Cacna1e, Cadps, Cage1, Camk2n2, Capn11, Capn15, Capn5, Capn6, Caprin2, Capsl, Capza1, Card10, Carmil2, Carnmt1, Carns1, Cars1, Cask, Caskin2,
Casp1, Casp2, Castor2, Cav2, Cavin1, Cbln3, Cbr3, Cbx4, Cc2d2a, Ccdc112, Ccdc120, Ccdc122, Ccdc125, Ccdc126, Ccdc138, Ccdc14, Ccdc159, Ccdc160, Ccdc166, Ccdc181, Ccdc47, Ccdc71l, Ccdc77, Ccdc87, Ccdc88a,
Ccdc89, Ccdc9b, Ccl2, Ccl6, Ccl7, Ccn3, Ccn4, Ccn6, Ccna2, Ccnd2, Ccnd3, Ccne1, Ccne2, Ccnjl, Ccny, Ccr1, Ccsap, Ccser2, Cd163, Cd177, Cd200, Cd200l1, Cd200r1, Cd209b, Cd209c,
Cd209f, Cd24a, Cd300c2, Cd300e, Cd37, Cd38, Cd4, Cd40, Cd5l, Cd80, Cd93, Cdc20, Cdc25a, Cdc34, Cdc37l1, Cdc42, Cdc42bpg, Cdc42ep1, Cdc42se2, Cdc45, Cdca3, Cdca8, Cdcp1, Cdh13, Cdh3,
Cdhr5, Cdipt, Cdk1, Cdk17, Cdk5rap2, Cdkl4, Cdkn3, Cdr2l, Cel, Celsr3, Cenpa, Cenpb, Cenph, Cenpp, Cenpw, Cep152, Cep164, Cep19, Cep295nl, Cep350, Cep70, Cep72, Cep83, Cercam, Cerk,
Cfp, Cgref1, Chac1, Chac2, Chd3, Chic1, Chml, Chn2, Chp2, Chpf, Chrnb1, Chst11, Chst14, Chst2, Chst7, Chsy3, Ciao1, Ciapin1, Cidec, Ciita, Cilp, Cit, Cited2, Ckap2, Clcn4,
Cldn1, Cldn14, Cldn3, Cldn5, Clec16a, Clec1b, Clec3b, Clec4f, Clic5, Clic6, Clps, Cmklr1, Cmtm4, Cnih1, Cnksr1, Cnksr3, Cnn2, Cnnm4, Cnot8, Cnr1, Cnrip1, Cnst, Cntn2, Cntnap1, Cntrob,
Col10a1, Col13a1, Col16a1, Col17a1, Col4a4, Col4a6, Col8a1, Col8a2, Copb2, Coq2, Coro1c, Coro2b, Cox4i2, Cpa1, Cpa2, Cpb1, Cplx2, Cpsf2, Cpsf6, Cpt1b, Cpxm2, Cpz, Cracr2b, Cramp1, Creb3,
Creb3l1, Creb3l2, Creb3l3, Crebzf, Creld2, Crip1, Crispld2, Crkl, Crmp1, Crp, Cryba4, Crybg3, Csf1, Csf2rb2, Csgalnact2, Csk, Csl, Csnk1g2, Csnk1g3, Cspg4, Cstf3, Ctdsp2, Cth, Ctla2a, Ctr9,
Ctrb1, Ctrl, Ctsk, Cttnbp2, Cttnbp2nl, Ctu1, Ctxn1, Cuedc1, Cul7, Cutal, Cx3cl1, Cxcl1, Cxcl10, Cxcl14, Cxcl16, Cxcr2, Cxcr4, Cxxc5, Cyb5r4, Cyba, Cybb, Cyp1b1, Cyp20a1, Cyp2a12, Cyp2d34,
Cyp3a13, Cyp3a16, Cyp3a25, Cyp3a57, Cyp3a59, Cyp4b1, Cyp4f18, Cyp4v3, D630003M21Rik, D630033O11Rik, Daam2, Dact3, Dap3, Dapp1, Dbil5, Dbr1, Dcaf7, Dcbld1, Dcdc2a, Dclre1a, Dcn, Dctn4, Ddit4l, Ddx31, Ddx55,
Deaf1, Defb1, Degs1, Dennd1c, Dennd6a, Denr, Derl3, Desi1, Desi2, Dgcr8, Dgka, Dgkq, Dhcr24, Dhrs7b, Dhx8, Dkk3, Dmtf1, Dnaaf3, Dnaja4, Dnajc14, Dnajc5, Dnajc9, Dnal4, Dnase1, Dnase1l3,
Dock1, Dock3, Dok1, Dok3, Dpagt1, Dpep1, Dpep2, Dpf3, Dpp8, Dpy19l3, Dpy19l4, Dpysl2, Dpysl3, Drc4, Dstyk, Dtl, Dtx2, Dtx4, Duox2, Dusp10, Dusp16, Dusp8, Dusp9, Dync1h1, Dync1li1,
Dync2i1, Dyrk1a, Eapp, Ecm1, Edem3, Edn1, Eef2kmt, Eeig2, Efcab14, Efhc1, Efnb2, Egf, Egfl7, Egln1, Ehbp1l1, Ehd4, Eid1, Eid2, Eif1, Eif1a, Eif2b2, Eif4e3, Eif5, Elf1, Elf3,
Elfn2, Elk3, Elp2, Elp3, Emb, Emcn, Emid1, Emp1, Emsy, Enc1, Engase, Enho, Enpp6, Entpd5, Entpd6, Entpd7, Entrep1, Eogt, Ep300, Epb41l3, Epb41l5, Epcam, Epdr1, Epha2, Epha4,
Epha7, Ephb3, Ephx1, Epor, Eps8l2, Ercc2, Erf, Ermp1, Esam, Esco1, Espl1, Ess2, Ets1, Evi2, Evi2b, Exoc2, Exoc3l, Exoc3l4, Exoc8, F11, F2rl1, F3, Faap24, Fabp4, Faf2,
Fahd1, Fam110c, Fam120b, Fam13b, Fam167b, Fam174b, Fam180a, Fam193b, Fam222a, Fam53a, Fam53c, Fan1, Fanca, Fancg, Fbh1, Fbl, Fblim1, Fbln1, Fbrs, Fbrsl1, Fbxo28, Fbxo30, Fbxo42, Fbxw7, Fcgr1,
Fcmr, Fcsk, Fdft1, Fes, Fgd2, Fgf21, Fgr, Fhip2b, Fhl3, Fhl4, Fignl2, Fkbp10, Fkbp1a, Fkrp, Fli1, Flii, Flrt2, Fndc1, Fndc3b, Folr2, Foxa2, Foxj2, Foxs1, Fpgt, Fpr1,
Frem1, Fry, Fsip1, Fth1, Fuz, Fxr2, Fxyd6, Fyb1, Fyb2, Fzd7, Gabra3, Gabrd, Gadd45g, Gak, Galnt1, Galnt11, Galnt16, Galnt3, Gap43, Gas2l1, Gbp2b, Gbp4, Gcfc2, Gcnt1, Gde1,
Gdf3, Gemin6, Gen1, Get1, Get3, Gfap, Gfod2, Gfpt2, Gfra2, Ggt7, Ggta1, Gimap6, Gimd1, Gipc2, Gja1, Gja4, Gja5, Gla, Glb1l, Gli3, Gltp, Glul, Gm11437, Gm14325, Gm5150,
Gm5431, Gmip, Gmpr, Gmpr2, Gna12, Gnai1, Gnai2, Gnat2, Gnb5, Gng2, Gnl3l, Golga1, Golga3, Golt1b, Gpbp1l1, Gpc1, Gpd1l, Gpnmb, Gpr157, Gpr183, Gprc5b, Gpsm2, Gpsm3, Gpx7, Gpx8,
Grap, Greb1l, Grhl1, Grid1, Grik4, Grik5, Grk6, Gsk3b, Gstcd, Gstm4, Gstm5, Gstm6, Gtf2h1, Gtpbp2, Gucy1b1, Gzma, H1f3, H1f5, H2-Ab1, H2-DMb1, H2-Eb1, H2-M2, H2-Q2, H2-T5, H2ac10,
H2ac15, H2ac25, H2ac4, H2ac6, H2bc11, H2bc3, H2bc8, H3c4, H4c1, H4c11, H4c12, H4c6, H6pd, Hacd2, Hamp2, Harbi1, Haspin, Haus3, Havcr2, Hcfc2, Hck, Hcst, Hddc3, Hdgfl2, Hdgfl3,
Herpud2, Hes1, Hexb, Hic1, Hic2, Hinfp, Hivep1, Hivep3, Hjurp, Hk3, Hltf, Hmgxb3, Hmox1, Hnrnpul2, Hprt1, Hps1, Hsd17b12, Hsd17b6, Hsdl1, Hsh2d, Hspa12a, Hspa1b, Htatip2, Htra3, Htt,
Hvcn1, Hyal3, I830077J02Rik, Ibtk, Ica1, Icam1, Icos, Icosl, Idua, Ier3, Ier5, Ifi202b, Ifi204, Ifi209, Ifi30, Ifit1, Ifitm6, Ifrd2, Ift140, Ift52, Ift54, Ift70a1, Igf1r, Igf2bp2, Igfbp6,
Ighmbp2, Igsf21, Ihh, Ikzf3, Il17rc, Il1a, Il2rb, Ildr1, Immp1l, Ina, Inava, Inhbb, Inpp4b, Inpp5j, Inpp5k, Ints11, Ints6l, Ipo8, Iqcc, Iqck, Irak2, Irf4, Irgm1, Irgq, Irs1,
Itfg2, Itga11, Itgax, Itgb3, Itpr1, Itpr3, Itsn1, Iyd, Jade2, Jak3, Jakmip1, Jakmip2, Jam2, Jam3, Jaml, Jmjd4, Jmy, Jrk, Jun, Jup, Kat14, Katnbl1, Kbtbd11, Kbtbd8, Kcnab1,
Kcng2, Kcnj10, Kcnj2, Kcnk6, Kctd11, Kctd12, Kctd7, Kdelr3, Kdm1a, Kdm5c, Kdm6b, Kdm8, Kif13a, Kif15, Kif16b, Kif18a, Kif1c, Kif23, Kif26a, Kif2c, Kif5c, Kitl, Klc1, Klc2, Klf2,
Klf4, Klf5, Klf6, Klf7, Klhdc10, Klhl10, Klhl20, Klhl6, Kmt2e, Kmt5a, Krabd3, Kras, Krt19, Krt222, Krt7, Krt8, Krtcap3, Ksr2, L1cam, L3hypdh, L3mbtl2, Lama5, Lamb3, Lamtor3, Laptm5,
Lats2, Lcn8, Ldlrad4, Lfng, Lgr5, Lhfpl2, Lhfpl6, Limd2, Lin37, Lix1l, Lmf2, Lmln, Lmo7, Lmtk2, Lpar6, Lpcat1, Lpin3, Lpxn, Lratd1, Lratd2, Lrp2, Lrp5, Lrrc14b, Lrrc17, Lrrc25,
Lrrc3, Lrrc8d, Lrrc8e, Lrrk2, Lrrn1, Lsm1, Lss, Lst1, Lta4h, Ltb, Ltb4r2, Ltbp3, Lxn, Ly6d, Ly6f, Lyl1, Lyn, Lyrm7, Mab21l2, Mageh1, Mamdc2, Mamstr, Man1a2, Manea, Map10,
Map1b, Map3k3, Map4k1, Mapk12, Mapk15, Mapk3, Mapk4, Mapkapk2, Mapkapk5, Marchf2, Marcks, Mark3, Mark4, Mastl, Mat2a, Mbip, Mbl1, Mblac1, Mbnl2, Mccc1, Mcm2, Mcm6, Mcm7, Mcoln2, Me2,
Med13l, Med17, Med19, Med20, Med30, Megf6, Methig1, Metrn, Mettl13, Mettl25b, Mettl28, Mettl8, Mex3b, Mfap4, Mfhas1, Mfng, Mgat1, Mgat4a, Mgst2, Mib2, Mill2, Mis18a, Miso1, Mkrn1, Mkrn2os,
Mks1, Mlst8, Mmab, Mmp11, Mmp13, Mmp14, Mmp17, Mmp19, Mmrn1, Mmrn2, Mnmip1, Mocs1, Mogat2, Morn5, Mphosph6, Mphosph8, Mplkip, Mpzl3, Mrm1, Mrm2, Mrpl37, Mrpl48, Mrps25, Ms4a1, Ms4a8a,
Msh2, Msh3, Msl2, Mtarc2, Mtcl2, Mtcl3, Mterf1a, Mtmr14, Mto1, Mtr, Mtss2, Mup10, Mup13, Mxd1, Myct1, Myl12a, Myl6b, Myl9, Myo1e, Myo9b, Myzap, Mzb1, N4bp1, Naip5, Nans,
Nap1l3, Napsa, Nat1, Natd1, Nbr1, Ncoa5, Ncoa7, Ndst1, Ndufb4, Nebl, Nectin1, Nefl, Negr1, Nek4, Nek8, Nenf, Nes, Neu3, Neurl1b, Neurl3, Neurl4, Nexn, Nf1, Nfatc2, Nfkbil1,
Ngfr, Nhsl1, Nim1k, Nipal2, Nkapl, Nkg7, Nlrp12, Nlrp6, Nme6, Noa1, Nob1, Noc4l, Nod1, Nol4l, Nop9, Nos2, Notch3, Nox4, Noxa1, Npas2, Npc1l1, Npr3, Nr1h5, Nr2f6, Nr4a3,
Nradd, Nrap, Nrarp, Nras, Nrp1, Nsd1, Nsg1, Nsl1, Nsmaf, Nsmf, Nt5dc2, Nt5e, Ntm, Ntn4, Nuak1, Nub1, Nudt2, Numbl, Nup93, Nxt1, Oas1a, Oas1c, Obi1, Obp2a, Ogfod1,
Ogn, Oip5, Oit3, Olfml2b, Orai1, Orm2, Osbpl6, Oscp1, Ovca2, P2ry1, P2ry6, P3h3, P3h4, P4htm, Pacc1, Pacsin1, Padi4, Pafah1b1, Pak4, Palld, Palm, Palmd, Pals1, Pank3, Panx1,
Papolg, Pard6a, Pard6b, Parpbp, Parvb, Pbxip1, Pcbp4, Pcdh18, Pcdhb11, Pcdhb15, Pcdhb19, Pcdhb21, Pcdhgc4, Pcgf3, Pcgf6, Pcid2, Pcolce2, Pde4d, Pde6h, Pde8a, Pdgfb, Pdgfrl, Pdk3, Pdk4, Pdlim4,
Pdrg1, Pdxk, Pdzd8, Pdzrn3, Peak1, Pelo, Pepd, Pex26, Pfkp, Pgap2, Pgap3, Pgap6, Pgs1, Phactr2, Phactr4, Phb1, Phf10, Phf11b, Phf11c, Phf11d, Phf12, Phf19, Phf2, Phf20, Phf7,
Phlda3, Phldb1, Phospho2, Phrf1, Phyhip, Pi16, Pianp, Pigc, Pigs, Pigv, Pigw, Pigz, Pik3ap1, Pik3ip1, Pik3r2, Pilrb2, Pip4k2c, Pira12, Pira2, Pitpna, Pitpnm2, Pkdcc, Pkn2, Pkp1, Pkp3,
Pla2g12b, Pla2g7, Pla2r1, Plat, Plaur, Plcd3, Plcl1, Plcxd1, Pld2, Pld4, Plekha4, Plekhb2, Plekhh3, Plekhm1, Plekhm3, Plekho1, Plet1, Plk2, Plod3, Plpp1, Plpp3, Plppr2, Plvap, Plxnb1, Plxnb2,
Pmel, Pnlip, Pnliprp1, Pnpo, Podxl, Pofut4, Poglut3, Pogz, Pold1, Pold3, Poln, Polr2c, Polr3c, Polr3g, Pon2, Popdc2, Pou2af1, Pou2af3, Ppara, Ppard, Ppfia2, Ppm1f, Ppp1r16a, Ppp1r9b, Ppp2r2a,
Ppp2r5a, Ppp2r5b, Ppp3cc, Ppp6r1, Ppp6r2, Praf2, Pram1, Prc1, Prdm10, Prdm2, Prdm9, Prf1, Prickle3, Prkab2, Prkaca, Prkag2, Prkch, Prkcq, Prkcz, Prmt2, Prmt7, Procr, Prok1, Prox2, Prpf18,
Prpf39, Prpf40b, Prss23, Prss3b, Prss41, Psmd1, Psmd11, Psmd14, Psme4, Psmg2, Psph, Ptar1, Ptch2, Pten, Pter, Ptger2, Ptges, Ptgfrn, Ptgr1, Ptgs1, Ptn, Ptp4a2, Ptpdc1, Ptpn12, Ptpn6,
Ptprcap, Ptpre, Ptprm, Ptprz1, Pvr, Pwwp2a, Pxk, Pycr1, Pyroxd1, Qrsl1, Qtgal, Rab14, Rab18, Rab22a, Rab28, Rab29, Rab2b, Rab31, Rab33b, Rab35, Rab3a, Rab43, Rab4b, Rab6b, Rab8a,
Rab8b, Rabep2, Rabgap1, Rabl2, Rabl6, Rac2, Rad54l2, Rai1, Ralb, Ralbp1, Rap1b, Rap2b, Rarg, Rasa4, Rasd1, Rasl11b, Rassf1, Rassf4, Rbm10, Rbm15b, Rbmx2, Rbmxl1, Rbsn, Rcbtb1, Rdh10,
Rdh7, Reg1, Reg4, Relb, Rere, Rest, Retreg3, Rexo1, Rexo2, Rfc3, Rffl, Rftn2, Rfwd3, Rgn, Rgp1, Rgs14, Rgs2, Rgs4, Rhbdf1, Rhbdf2, Rhbdl1, Rhebl1, Rhoa, Rhob, Rhobtb2,
Rhog, Ric1, Ric3, Rilpl2, Rinl, Rint1, Riok1, Ripk3, Rit1, Rmi1, Rnase1, Rnd2, Rnd3, Rnf103, Rnf126, Rnf215, Rnf31, Rnf39, Rnf41, Rnf43, Rnf7, Rnf8, Ro60, Robo3, Rock1,
Rpa2, Rpf2, Rpgrip1l, Rph3al, Rpia, Rpp14, Rpp30, Rpp38, Rprd1a, Rps25, Rps6ka1, Rps6kb1, Rps6kl1, Rps8, Rptor, Rpusd1, Rrad, Rrp7a, Rsbn1l, Rsc1a1, Rsph9, Rspo3, Rtl1, Rtl8c, Rtn1,
Rtn2, Rtn4ip1, Ruvbl1, Rxra, S100a6, S1pr5, Saa2, Sack1a, Samd1, Sarnp, Sat1, Scamp2, Scarf2, Scd2, Scimp, Scml4, Scn1b, Scn8a, Sdcbp2, Sdccag8, Sdk1, Sec16a, Sec22c, Sec63, Sectm1a,
Selenok, Selenon, Selenos, Selplg, Sema3c, Sema3d, Sema4g, Sema5a, Senp6, Septin3, Serac1, Serinc3, Serinc5, Serpina3j, Serpina9, Serpine2, Serpinh1, Serpini1, Sertad4, Setd7, Sftpd, Sfxn3, Sgsh, Sgtb, Sh2b2,
Sh3bgrl3, Sh3bp1, Sh3bp5l, Sh3tc1, Shcbp1, Shld2, Shroom2, Shroom4, Siglec1, Sirt6, Ska2, Ski, Sla, Slain1, Slamf8, Slamf9, Slc11a1, Slc12a5, Slc15a3, Slc16a13, Slc16a6, Slc16a9, Slc17a2, Slc17a8, Slc18a1,
Slc18a2, Slc1a4, Slc22a17, Slc22a2, Slc22a4, Slc22a5, Slc25a24, Slc25a31, Slc25a39, Slc25a4, Slc26a11, Slc26a2, Slc27a3, Slc27a4, Slc27a6, Slc28a1, Slc28a2, Slc29a2, Slc2a5, Slc30a5, Slc30a7, Slc35a3, Slc35a5, Slc35b1, Slc35b2,
Slc35f2, Slc35f5, Slc36a1, Slc37a3, Slc38a9, Slc39a1, Slc3a2, Slc40a1, Slc44a2, Slc45a4, Slc48a1, Slc4a11, Slc4a8, Slc5a1, Slc66a1, Slc66a3, Slc67a2, Slc6a8, Slc71a2, Slc7a8, Slc9a1, Slc9b1, Slf2, Slit1, Slit3,
Slitrk5, Slx9, Smad6, Smap1, Smc2, Smc4, Smcr8, Smg5, Smg8, Smim24, Smpd2, Smpd3, Smpd4, Smpdl3b, Snai1, Snap25, Snapc1, Snapc3, Sned1, Snrpc, Snx20, Snx27, Snx33, Snx9, Soat1,
Sobp, Socs3, Sod3, Sorcs2, Sp110, Spag4, Spag5, Spats2l, Spc24, Spidr, Spint1, Spn, Spns3, Spon2, Spopl, Spp2, Spred1, Sprn, Spryd3, Spryd7, Sptlc1, Srcin1, Srebf2, Srf, Srgap2,
Srpx, Srr, Srrt, Ss18l1, Ssbp4, Ssc5d, Ssh1, Ssmem1, St3gal1, Stag3, Stambpl1, Stat2, Stil, Stk11, Stk36, Stmn2, Strip2, Strn4, Stx11, Stx1b, Stx4a, Sult2b1, Sun1, Supt5, Supt6,
Susd2, Suz12, Syce1, Syne4, Syp, Syt12, Syt13, Sytl1, Sytl4, Taf13, Taf2, Taf3, Taf4b, Taf9, Tagap, Tagap1, Tagln, Tagln3, Tamalin, Tasl, Tatdn1, Tbc1d10b, Tbc1d12, Tbc1d16, Tbc1d25,
Tbc1d8b, Tbl2, Tbp, Tbxa2r, Tbxas1, Tceal8, Tcf20, Tcim, Tcta, Tctn1, Tekt5, Ten1, Tent4a, Terf2ip, Tesc, Tesk1, Tet2, Tex14, Tex2, Tfb2m, Tff2, Tgm2, Thbd, Thbs2, Themis2,
Thsd1, Thsd4, Thsd7a, Thy1, Ticam1, Tigar, Timd4, Timp3, Tjp2, Tktl2, Tle6, Tlnrd1, Tlr11, Tlr12, Tlr5, Tlr6, Tm4sf5, Tm9sf3, Tmc3, Tmco6, Tmed8, Tmed9, Tmem102, Tmem109, Tmem120a,
Tmem125, Tmem138, Tmem139, Tmem143, Tmem150b, Tmem176a, Tmem177, Tmem185b, Tmem243, Tmem263, Tmem38a, Tmem42, Tmem44, Tmem50b, Tmem51, Tmem62, Tmem79, Tmod1, Tmprss2, Tmprss4, Tmt1a2, Tmx3, Tnc, Tnfaip8l1, Tnfaip8l2,
Tnfrsf10b, Tnfrsf11a, Tnfrsf11b, Tnfrsf21, Tnfsf13b, Tnip1, Tnip2, Tnni2, Tns4, Tomm40l, Tor4a, Tpbg, Tpm1, Tpra1, Tprg1l, Tpst2, Trabd, Traf3ip2, Trak1, Trak2, Treml6, Trim30a, Trim41, Trim46, Trim47,
Trim68, Trim7, Trim8, Trio, Trmt10b, Trmt44, Trmt6, Trmu, Trp53rkb, Trpc1, Trpm7, Trpv2, Tsn, Tspan12, Tspan14, Tspan18, Tspan3, Tspan5, Tspan6, Tspyl1, Ttc12, Ttc21a, Ttc3, Tti2, Ttll5,
Ttll7, Ttyh1, Tub, Tuba1a, Tuba1b, Tuba1c, Tuba8, Tubb2b, Tubb4a, Tubb6, Tubgcp6, Tulp3, Txndc11, Tyk2, Tyrobp, Ubald1, Ubb, Ubc, Ubd, Ube2e1, Ube2k, Ube3d, Ube4a, Ubn1, Ubtd2,
Ubxn10, Ubxn4, Uck1, Ugt2b37, Ugt2b38, Uhrf1, Unc119b, Unc13d, Unc5a, Upk3b, Urm1, Ushbp1, Uso1, Usp1, Usp11, Usp37, Usp49, Usp5, Usp54, Uxt, Vasp, Vat1l, Vav2, Vcan, Vdr,
Vegfd, Veph1, Vma21, Vmo1, Vps36, Vps37b, Vps37c, Vps39, Vps52, Vrk2, Vsig10, Vsig4, Vstm4, Vtcn1, Vti1a, Vwa1, Was, Wasf1, Wbp1, Wdcp, Wdfy2, Wdr1, Wdr18, Wdr35, Wdr4,
Wdr44, Wdr70, Wdr81, Wdr86, Wdr89, Wdr93, Wfdc1, Wipi2, Wls, Wnt2, Wnt5a, Wnt5b, Wrnip1, Wt1, Xcr1, Xkr9, Xrcc2, Yipf6, Yju2b, Zap70, Zbtb16, Zbtb26, Zbtb39, Zbtb47, Zbtb7b,
Zbtb7c, Zc2hc1a, Zc3h3, Zc3hav1l, Zcchc14, Zcchc17, Zdhhc16, Zdhhc18, Zdhhc21, Zdhhc24, Zdhhc7, Zfc3h1, Zfhx2, Zfp105, Zfp11, Zfp119a, Zfp12, Zfp142, Zfp174, Zfp175, Zfp180, Zfp202, Zfp236, Zfp26, Zfp266,
Zfp280b, Zfp319, Zfp334, Zfp354c, Zfp36, Zfp37, Zfp39, Zfp423, Zfp442, Zfp46, Zfp503, Zfp507, Zfp51, Zfp513, Zfp52, Zfp580, Zfp592, Zfp607a, Zfp609, Zfp61, Zfp628, Zfp668, Zfp68, Zfp69, Zfp704,
Zfp72, Zfp746, Zfp764l1, Zfp772, Zfp78, Zfp808, Zfp839, Zfp90, Zfp93, Zfp94, Zfp944, Zfp946, Zfp953, Zfp956, Zfp959, Zfp995, Zfpl1, Zfpm1, Zfr, Zfta, Zfx, Zfyve27, Zgpat, Zkscan3, Zkscan5,
Zkscan8, Zmiz2, Zmpste24, Zmym6, Zmynd10, Znhit3, Znrf2, Zrsr1, Zscan12, Zscan29, Zswim4, Zswim6, Zswim7

Targets supported by RPF-Seq, qPCR (2):
H1f2, Sbk1

Targets supported by qPCR (1):
Hamp
